Chemosis
Homo sapiens, Human Phenotype Ontology gene annotations

Edema (swelling) of the bulbar conjunctiva.

Identifier: HP:0012375
Parent terms: is a Abnormal conjunctiva morphology

Genes with this phenotype in their diseases (1):
- HMOX1 (heme oxygenase 1): heme oxygenase 1 deficiency (OMIM:614034, 1/1)
